steroid metabolic process
Mus musculus, Gene Ontology annotations

The chemical reactions and pathways involving steroids, compounds with a 1,2,cyclopentanoperhydrophenanthrene nucleus.

Identifier: GO:0008202
Synonyms: steroid metabolism
Parent terms: is a lipid metabolic process
Child terms with annotated genes: steroid biosynthetic process (90); steroid catabolic process (28); bile acid metabolic process (47); C21-steroid hormone metabolic process (33); androgen metabolic process (36); estrogen metabolic process (49); glucocorticoid metabolic process (19); mineralocorticoid metabolic process (8); sterol metabolic process (126); vitamin D metabolic process (11); brexanolone metabolic process (2)
Aspect: biological process
Evidence codes: IBA biological aspect of ancestor; IDA direct assay; IEA electronic annotation; IMP mutant phenotype; ISO sequence orthology; ISS sequence or structural similarity

Genes annotated directly (20):
- Sult2a1 (sulfotransferase family 2A, dehydroepiandrosterone (DHEA)-preferring, member 1): involved in, IDA PMID:12639899; ISO
- Rdh5 (retinol dehydrogenase 5): involved in, ISS; IEA; ISO
- Cyp3a41a (cytochrome P450, family 3, subfamily a, polypeptide 41A): involved in, IBA; ISO
- Akr1c6 (aldo-keto reductase family 1, member C6): acts upstream of or within, IDA PMID:7737980
- Rdh1 (retinol dehydrogenase 1 (all trans)): acts upstream of or within, IDA PMID:11562362 | involved in, ISO
- Rdh16 (retinol dehydrogenase 16): involved in, IDA PMID:9407098; ISO
- Cyp21a1 (cytochrome P450, family 21, subfamily a, polypeptide 1): involved in, ISS
- Cyp1b1 (cytochrome P450, family 1, subfamily b, polypeptide 1): involved in, ISS; IEA; ISO
- Sult2b1 (sulfotransferase family, cytosolic, 2B, member 1): involved in, IEA; ISO
- Cyp3a11 (cytochrome P450, family 3, subfamily a, polypeptide 11): involved in, IBA; ISO
- Inhba (inhibin beta-A): acts upstream of or within, IMP PMID:32274496
- Cyp2e1 (cytochrome P450, family 2, subfamily e, polypeptide 1): involved in, IEA; ISO
- Slc37a4 (solute carrier family 37 (glucose-6-phosphate transporter), member 4): acts upstream of or within, IMP (occurs in liver) PMID:17588937
- Cyp17a1 (cytochrome P450, family 17, subfamily a, polypeptide 1): involved in, ISS; IEA; ISO
- Dhcr24 (24-dehydrocholesterol reductase): involved in, ISO; IEA
- Akr1c21 (aldo-keto reductase family 1, member C21): involved in, IMP PMID:20124700
- Cyp1a1 (cytochrome P450, family 1, subfamily a, polypeptide 1): involved in, IEA; ISO
- Dhrs4 (dehydrogenase/reductase 4): involved in, ISS
- Cyp3a16 (cytochrome P450, family 3, subfamily a, polypeptide 16): involved in, IBA; ISO
- G6pc1 (glucose-6-phosphatase catalytic subunit 1): acts upstream of or within, IMP (occurs in liver) PMID:17588937

Genes annotated directly: involved in, IEA (13):
Cyp24a1, Stard6, Cyp7b1, Cyp27b1, Crh, Gba2, Stard3, Srd5a1, Cyp11b2, Srd5a2, Akr1d1, Stard5, Cyp27a1

Genes annotated directly: involved in, ISO (24):
Cyp2b10 Cyp2b13 Cyp2b19 Cyp2b23 Cyp2b9 Cyp2c40 Cyp2c54 Cyp2c65 Cyp2c66 Cyp2c67 Cyp2c68 Cyp2c69 Cyp3a44 Rdh16f2 Rdh19 Rdh7 Rdh9 Sult2a2 Sult2a3 Sult2a4 Sult2a5 Sult2a6 Sult2a7 Sult2a8

Genes annotated directly: involved in, IBA (5):
Cyp2u1 Cyp3a13 Cyp3a25 Cyp3a57 Cyp3a59

Further genes annotated to more specific terms (208):
Nsdhl, Ch25h, Ugt1a9, Ugt1a8, Sgpl1, Lipc, Cyp2r1, Shh, Scnn1b, Lepr, Lep, Pcsk9, Lrp5, Ugt1a2, Tsku, Cyp11a1, Bmpr1b, Fgfr4, Spp1, Npc2, Lrp1, Hsd3b5, Abcd3, Mttp, Atp8b1,
G6pd2, Sult1e1, Baat, Msmo1, Fdft1, Fdps, Cyp8b1, Hsd17b8, Pctp, Gba1, Amacr, Gc, Tspo, Pip4p1, Faxdc2, Pex2, Slco1a1, Fgl1, Il4, Apoa1, Fdxr, Ugt1a7c, Mecp2, Cnpy4, Acat2,
Smpd1, Fabp6, Ces1f, Scarb1, Ccdc3, Soat2, Ugt2a2, Rdh8, Cyp51, Abca1, Cyp7a1, Ugt2b1, Cebpa, Cbr1b, Sqle, Adm, Apof, Npc1l1, Cln6, Tnfsf4, Cftr, Hnf1a, Hsd17b1, Errfi1, Ces1g,
Idi1, Lcat, Cyp1a2, Abcc1, Hsd3b7, Cln8, Fabp1, Acnat1, Abca5, Serpina6, Nr3c1, App, Scap, Apoc1, Akr1c19, Slc27a2, Acaa1a, Hsd3b1, Hsd11b1, Schip1, Cat, Ednrb, Ugt2a1, Akr1c18, Akr1c13,
Abcg1, Fech, Hsd17b11, Hmgcs1, Cyp19a1, Hmgcr, Pmvk, Hsd17b10, Dhrs9, Hsd17b12, Lipo1, Acnat2, Apoa5, Hsd3b3, Fgf23, Saa1, Slco1a6, Hsd3b9, Abcb11, Cyp11b1, Tm7sf2, Npc1, Sult1a1, Mvd, Hsd17b7,
Fgfr1, Ywhah, Cyp2d22, Cbr1, Ebp, Ces1a, Ugt2b5, Nr1h3, Ebpl, Hsd17b2, Afp, Mvk, Hsd3b4, Insig2, Sdr42e1, Ldlr, Chst10, Apob, Gm2044, Cyp46a1, Hsdl1, Angptl3, Pon1, Insig1, Lipo4,
Esr1, Tiparp, Plekha1, Sdr42e2, Ugt2b34, Lss, Hsd17b3, Apoc3, Dhrs11, Star, Med1, Pdgfra, Enpp1, Arv1, Cyp39a1, Hsd17b4, Lipo2, Nr5a2, Ugt1a6b, G6pdx, Acox2, Gulp1, Ugt1a1, Apoa2, Aplp2,
Akr1c14, Soat1, Gpr146, Akr1c20, Ugt1a6a, Hsd3b6, Stat5b, Sc5d, Ugt2a3, Abcc2, Dapl1, Lbr, Aadac, Hsd3b2, Hsd11b2, Apoe, Ces1e, Gm8978, Slc27a5, Cacna1h, Comt, Apon, Lipe, Scp2, Apoa4,
Hsd17b6, Lipa, Fdx1, Dhcr7, Pmp22, Acaa1b, Srebf1, Nr1h4
